Organism: Schizosaccharomyces pombe
Source: PomBase single-locus phenotype annotations

Genes whose perturbation gives this phenotype (1):
- sds23 (protein sds23): sds23delta (deletion, microscopy) PMID:25411338

Phenotype: protein mislocalized to nucleus during glucose starvation
A cell phenotype in which a protein that is not normally found in the nucleus is observed there when the cell is subject to glucose starvation.
Identifier: FYPO:0004841
Synonyms: ectopic protein localization to nucleus during glucose starvation; protein mislocalised to nucleus during glucose starvation; protein mislocalized to nucleus during cellular response to glucose starvation; protein mislocalized to nucleus during glucose depletion; protein mislocalized to nucleus during glucose deprivation
Parent terms: is a protein mislocalized to nucleus
